# atp synthesis coupled proton transport

Organism: Homo sapiens
Source: Harmonizome dataset GO Biological Process Annotations 2015
Set type: biological process

The transport of protons across a membrane to generate an electrochemical gradient (proton-motive force) that powers ATP synthesis. (Gene Ontology, GO_0015986)

Genes (25):
- ATP5F1C (ATP synthase F1 subunit gamma)
- ATP5PF (ATP synthase peripheral stalk subunit F6)
- ATP5F1E (ATP synthase F1 subunit epsilon)
- ATP5F1A (ATP synthase F1 subunit alpha)
- ATP5MG (ATP synthase membrane subunit g)
- ATP5MC2 (ATP synthase membrane subunit c locus 2)
- ATP6V0A4 (ATPase H+ transporting V0 subunit a4)
- DMAC2L (distal membrane arm assembly component 2 like)
- STOML2 (stomatin like 2)
- TCIRG1 (T cell immune regulator 1, ATPase H+ transporting V0 subunit a3)
- ATP6V0A1 (ATPase H+ transporting V0 subunit a1)
- ATP5F1D (ATP synthase F1 subunit delta)
- ATP5F1B (ATP synthase F1 subunit beta)
- ATP5MGL (ATP synthase membrane subunit g like)
- MT-ATP6 (mitochondrially encoded ATP synthase 6)
- ATP5PO (ATP synthase peripheral stalk subunit OSCP)
- ATP5MC1 (ATP synthase membrane subunit c locus 1)
- ATP5PB (ATP synthase peripheral stalk-membrane subunit b)
- VPS9D1 (VPS9 domain containing 1)
- ATP5PD (ATP synthase peripheral stalk subunit d)
- ATP6V0A2 (ATPase H+ transporting V0 subunit a2)
- ATP5ME (ATP synthase membrane subunit e)
- ATP5MF (ATP synthase membrane subunit f)
- ATP5MC3 (ATP synthase membrane subunit c locus 3)
- MT-ATP8 (mitochondrially encoded ATP synthase 8)

Link: http://amigo.geneontology.org/amigo/term/GO:0015986
